# Breast_Wilson05_76genes_her2

Organism: Homo sapiens
Source: GeneSigDB
Tissue: Breast
Study organism: Human
Platform: affy_U133A
Source paper: PMID 16457687, GeneList1

Table TS1-Transcript profiling of HER-2 overexpressing MCF-7 breast cancer cells reveals TGF-á pathway alterations...

Genes (61):
ADAMTSL3, ADGRG1, ANXA3, ARMCX1, ATP6V1D, BACE1, BCL3, CADM1, CBFA2T3, CCDC91, CCNE2, CDKN1A, CEP76, CISH, CITED2, COL18A1, ENTREP1, FZD2, GTF2IRD1, HBS1L, HEXIM1, KAT2B, KLC1, KLF10, KLHL23,
LAMB1, LARP4, MARCKS, MPZL2, MRPS31, MSMB, N4BP3, NAP1L2, NKAIN1, NR2F2, NT5C2, NUDT4, PAPSS2, PDE4DIP, PDXK, PFKFB3, PHLDA1, PSPH, RASGRP1, RGS16, SAP30, SCARB1, SEC24D, SKIL, SMAD3,
SNHG3, SNX1, SOX9, THBS1, TJP2, TMOD3, UBBP2, UGCG, ULK1, VAV3, WIPF1
